Organism: Homo sapiens
Source: KEA3, HIPPIE library
Content: binding partners from HIPPIE

Interacting proteins (46):
PLCD1, PLCD3, RABGGTB, SYNJ2, PI4K2B, PIK3C2B, NEDD4, PIK3CD, CDH1, PIP5KL1, BTK, CDK5, MOV10, ACTB, LAPTM4B, SOAT1, TLN1, ARF6, HDHD2, PLCB4, PIP5K1A, IQGAP1, AP2A2, AP2B1, PLCG2,
ACTN4, TLN2, OCRL, ACTN1, LRP2, COQ2, LARP7, RAC2, VDAC1, PIK3C2G, NEAT1, PI4KA, ITGB1, SNX5, AP1B1, PI4KB, INPP5E, WASL, PIK3CB, SYNJ1, PLCB1

Kinase: PIP5K1C (phosphatidylinositol-4-phosphate 5-kinase type 1 gamma)
